Astler-Coller B1 Rectal Carcinoma
Homo sapiens, DisGeNET, all sources

UMLS: C1516061
Class: Neoplastic Process

Score below 0.1, mostly text-mined (22):
EFNB1, PLXNB1, SEMA4D, RHOA, BCL2, BRCA1, CASP3, CDK1, HNRNPA2B1, HNRNPC, IGFBP3, NFE2L2, STAT3, TP53, SEMA3B, HNRNPDL, SIRT1, SEMA6A, SCUBE2, PCSK9, LINC01194, MIR130A
